Organism: Homo sapiens
Source: miEAA, miRWalk Organs mature

microRNAs (2):
- hsa-miR-182-5p
- hsa-miR-96-5p

microRNA set: Photoreceptor Cells Vertebrate
